Organism: Homo sapiens
Source: ChEA3 tissue library, upper GI
Content: genes co-expressed with the factor in samples of this tissue

Co-expressed genes (300):
SRSF11, IFTAP, EGR4, TTC16, VWA5B1, ATP6V0E1P2, HMGXB4, CREG2, RP11-536C10.20, RP5-901A4.4, EIF1P5, RP11-215D10.1, COX4I1P1, EIF4A1P13, BPIFB5P, RP11-616L12.4, CST12P, RP11-618M23.1, RP11-30P6.1, RP13-461N9.2, TTC29, KRTAP24-1, UPF2, PIGC, SRL,
NRDE2, MRPS18C, ANKRD26, SMPD4P2, PMS2P6, CFAP36, RP11-29H23.7, TRIM49D1, RPLP2, RP11-16L9.1, RP1-145M24.1, EPOR, RP11-124D2.1, SPAG16, RPL19P13, TAFA1, CHCHD6, ST13P2, MNS1, CDV3P1, AC006978.6, ATP6V1G2-DDX39B, DRD1, ARID4A, SNRNP27,
RPL21P13, SPAG8, MRPL51, AC105402.3, HELT, AC138645.2, ANKRD11, CEP290, RP11-147L13.7, DDX55P1, NDUFV3, OR2B2, RPL18AP15, TUBBP6, CTC-441N14.4, IQCF1, CTD-2184D3.1, SPEF2, ISL1, RPS27A, RP11-350J20.9, ZNF66, RP11-213G2.5, RP11-483G21.3, DUTP1,
RPS3AP4, TMEM263, KIAA2012, CFAP299, AURKAP1, CTB-47B8.1, RP11-339B9.1, FHAD1, ARHGEF39, RP11-1072C15.1, ANKRD45, CCDC39, WDR70, CCDC191, TSPY5P, RP11-651J20.1, MS4A13, CRB3, RIBC2, BBS7, ZNF844, CEP152, FAM133B, RP11-339B21.8, HTR3A,
RPS4X, RBIS, AL356289.1, ADCY1, PF4, RP11-793H4.1, SNRNP35, AC023271.1, ANKRD36, OVCH2, SPATA2P1, C8A, NHLRC4, NPM2, GLB1L3, RP11-264F23.1, RFC1, CCDC146, DNAI3, ALMS1P1, EXOSC8, HMGB1P3, CIRSR, DLX4, BBX,
FXN, GDF5, CFC1B, ERBB4, NEMF, FBXO8, BP-2168N6.3, NACAP5, RP11-313P13.4, BCAS4, CCDC157, GPC6, CFAP53, LINC00933, BAIAP3, CFAP45, H3-3A, TSPAN19, BEND2, HINT1P1, DNAAF10, SLC7A5P1, RP11-366M4.15, SPESP1, TSEN15P1,
CFAP92, DCDC1, COL13A1, TTR, HMGB1, RPL7P44, CLUHP4, EEF1GP2, COXFA4, RP11-603J24.7, SIGLEC15, TMEM161A, UCN3, B3GLCT, HMGB1P5, TMIGD1, FKBP14, RAMAC, DMAC1, RP11-211A18.1, RP11-170N16.1, XPC, MDK, RP11-293B20.2, H3P16,
SPCS2, TIMM8AP1, RPL21P66, C1orf105, GTF3C3, HEPACAM2, HMGB1P17, DCAF5, RP11-481K16.2, RPS15A, SLC38A8, SPAG17, S1PR3, ANP32E, RPL23AP24, GPAA1P2, TYR, CFAP263, RPS20P5, MALSU1, EGFEM1P, C12orf42, RPL23AP89, METRN, HSPD1P6,
UBAP1L, OPRK1, ABCF1, RP11-69M1.4, HSP90B3P, HNRNPA1, BLK, RPL5P32, RP11-221H10.2, ACSL1, UACA, VSTM4, BCL7A, DEPP1, ALG13, INSL6, RPL7AP31, NRG4, BEND5, TMEM98, SRRM1, JTBP1, OAZ3, AADACL2, CTA-242H14.1,
HMGB3P27, EFEMP2, RP1-272E8.1, ANKRD12, RP11-314A20.1, RNF8, CRACDL, NANOS1, TMEM50A, HACE1, RP11-40B20.1, PRIM1, PPFIA2, ENPP7P10, VWA3B, FSCN3, RBM39, NFE2L3P1, RFX6, RP11-356M20.1, NPHP1, AC019129.1, KIF21A, PITX3, RP11-255B23.1,
RPL15P2, ARL5B, RPL12P25, SNAI2, RPL26P19, DOC2A, GPR160, TSPYL2, FZD2, PRPH2, HMGB3P4, CCL19, TYW1B, TRMT9B, SLC9A7P1, DNAH11, PHB1P4, ERLEC1, TWIST2, ARL11, RNF7, RBP1, COQ6, CH17-53B9.2, PRPF40A,
ANKRD36B, GPR12, H4C11, BIK, NDUFAF8, PIP4P2, EEF1E1-BLOC1S5, RP11-178C3.6, GTPBP3, NUTF2P6, RP11-291L22.9, RPS3, ELAVL1, TFB2M, PNISR, MTND3P22, AC006548.19, BDH2, RSPH4A, DEK, KLF12, CTD-2312P21.1, MEIG1, LATS1, COX8A

Transcription factor: ZNF830 (zinc finger protein 830)
